Organism: Dictyostelium discoideum
Source: Gene Ontology annotations
Aspect: biological process
Evidence codes: IBA biological aspect of ancestor

Genes annotated directly: involved in, IBA (4):
atg10, atg18, atg3, wdr45l

Further genes annotated to more specific terms (15):
atg1, atg12, atg17, atg4-1, atg4-2, atg5, atg7, atg9, DDB_G0269162, DDB_G0271538, DDB_G0277419, DDB_G0278627, DDB_G0282057, DDB_G0283753, DDB_G0285767

GO term: nucleophagy
A form of autophagy, by which damaged or non-essential parts of the nucleus, or even an entire nucleus is degraded.
Identifier: GO:0044804
Synonyms: autophagy of nucleus
Parent terms: is a macroautophagy
Child terms with annotated genes: piecemeal microautophagy of the nucleus (15)
